Organism: Rattus norvegicus
Source: Gene Ontology annotations
Aspect: cellular component
Evidence codes: ISO sequence orthology; ISS sequence or structural similarity

Genes annotated directly (2):
- Rnmt (RNA (guanine-7-) methyltransferase): part of, ISS; ISO
- Ramac (RNA guanine-7 methyltransferase activating subunit): part of, ISO

GO term: mRNA cap methyltransferase RNMT:RAMAC complex
A protein complex that consists of RNA guanine-7 methyltransferase (RNMT) and RNA guanine-7 methyltransferase activating subunit (RAMAC) and is involved in mRNA cap methylation.
Identifier: GO:0160130
Parent terms: is a methyltransferase complex
